Organism: Mus musculus
Source: miEAA, miRTarBase mature

microRNAs (1):
mmu-miR-190a-5p

microRNA set: Zfp292
